Organism: Rattus norvegicus
Source: Gene Ontology annotations
Aspect: biological process
Evidence codes: IBA biological aspect of ancestor; IEA electronic annotation; ISO sequence orthology; ISS sequence or structural similarity

Genes annotated directly (7):
- Acbd5 (acyl-CoA binding domain containing 5): involved in, IEA; ISO
- Acbd5l1 (acyl-CoA binding domain containing 5 like 1): involved in, IEA
- Atm (ATM serine/threonine kinase): involved in, ISO
- Pex2 (peroxisomal biogenesis factor 2): involved in, ISS; IEA; ISO
- Pex5 (peroxisomal biogenesis factor 5): involved in, ISS; ISO
- Pjvk (pejvakin): involved in, IEA; ISO
- Sqstm1 (sequestosome 1): involved in, ISS; IEA; ISO

Genes annotated directly: involved in, IBA (8):
- Atg2a (autophagy related 2A)
- Atg2b (autophagy related 2B)
- Pik3c3 (phosphatidylinositol 3-kinase, catalytic subunit type 3)
- Pik3r4 (phosphoinositide-3-kinase, regulatory subunit 4)
- Rb1cc1 (RB1-inducible coiled-coil 1)
- Wdr45 (WD repeat domain 45)
- Wipi1 (WD repeat domain, phosphoinositide interacting 1)
- Wipi2 (WD repeat domain, phosphoinositide interacting 2)

GO term: pexophagy
The selective autophagy process in which a peroxisome is degraded by macroautophagy.
Identifier: GO:0000425
Synonyms: macropexophagy
Parent terms: is a macroautophagy; is a autophagy of peroxisome
